Set: MP_APHAGIA
Species: Mus musculus
Database: MSigDB 2026.2.Mm, Mammalian Phenotype Ontology
Description: failure to eat
Exact source: MP:0001438

Members (128):
- Acan (aggrecan)
- Afap1 (actin filament associated protein 1)
- Alx1 (ALX homeobox 1)
- Arfgef1 (ARF guanine nucleotide exchange factor 1)
- Ascl1 (achaete-scute family bHLH transcription factor 1)
- Atf5 (activating transcription factor 5)
- Atg5 (autophagy related 5)
- Atp6v0a1 (ATPase, H+ transporting, lysosomal V0 subunit A1)
- Bcl11b (B cell leukemia/lymphoma 11B)
- Bclaf1 (BCL2-associated transcription factor 1)
- Brinp1 (bone morphogenic protein/retinoic acid inducible neural specific 1)
- Casr (calcium-sensing receptor)
- Cdkn1c (cyclin dependent kinase inhibitor 1C)
- Cebpa (CCAAT/enhancer binding protein alpha)
- Cep55 (centrosomal protein 55)
- Cers3 (ceramide synthase 3)
- Cftr (CF transmembrane conductance regulator)
- Cpeb4 (cytoplasmic polyadenylation element binding protein 4)
- Crlf1 (cytokine receptor-like factor 1)
- Cyp1a2 (cytochrome P450, family 1, subfamily a, polypeptide 2)
- Dach1 (dachshund family transcription factor 1)
- Derl2 (Der1-like domain family, member 2)
- Dhcr7 (7-dehydrocholesterol reductase)
- Dhrs3 (dehydrogenase/reductase 3)
- Dlg1 (discs large MAGUK scaffold protein 1)
- Dlx5 (distal-less homeobox 5)
- Dmbx1 (diencephalon/mesencephalon homeobox 1)
- Dmrta2 (doublesex and mab-3 related transcription factor like family A2)
- Dmtf1 (cyclin D binding myb like transcription factor 1)
- Dpp9 (dipeptidylpeptidase 9)
- Dync1h1 (dynein cytoplasmic 1 heavy chain 1)
- Ehmt1 (euchromatic histone methyltransferase 1)
- Elp1 (elongator complex protein 1)
- En1 (engrailed 1)
- Eps15l1 (EGFR pathway substrate 15-like 1)
- Errfi1 (ERBB receptor feedback inhibitor 1)
- Esrrg (estrogen-related receptor gamma)
- Evc (EvC ciliary complex subunit 1)
- Fbxl12 (F-box and leucine-rich repeat protein 12)
- Fgfr3 (fibroblast growth factor receptor 3)
- Foxd1 (forkhead box D1)
- Foxf2 (forkhead box F2)
- Fscn1 (fascin actin-bundling protein 1)
- G0s2 (G0/G1 switch gene 2)
- Gad1 (glutamate decarboxylase 1)
- Gba1 (glucosylceramidase beta 1)
- Gnas (GNAS complex locus)
- Gne (glucosamine (UDP-N-acetyl)-2-epimerase/N-acetylmannosamine kinase)
- Grb2 (growth factor receptor bound protein 2)
- Grid2 (glutamate receptor, ionotropic, delta 2)
- Grin1 (glutamate receptor, ionotropic, NMDA1 (zeta 1))
- Grin2b (glutamate receptor, ionotropic, NMDA2B (epsilon 2))
- Gsc (goosecoid homeobox)
- Gsx2 (GS homeobox 2)
- Hap1 (huntingtin-associated protein 1)
- Hax1 (HCLS1 associated X-1)
- Hoxa2 (homeobox A2)
- Hoxc4 (homeobox C4)
- Hyal2 (hyaluronoglucosaminidase 2)
- Ilk (integrin linked kinase)
- Irx1 (Iroquois homeobox 1)
- Itgb4 (integrin beta 4)
- Jph1 (junctophilin 1)
- Klf7 (Kruppel-like transcription factor 7 (ubiquitous))
- Krt5 (keratin 5)
- Lamc2 (laminin, gamma 2)
- Lgi1 (leucine-rich repeat LGI family, member 1)
- Lgr5 (leucine rich repeat containing G protein coupled receptor 5)
- Lrrc32 (leucine rich repeat containing 32)
- Magel2 (MAGE family member L2)
- Memo1 (mediator of cell motility 1)
- Mmut (methylmalonyl-Coenzyme A mutase)
- Mnt (max binding protein)
- Mrap (melanocortin 2 receptor accessory protein)
- Msx1 (msh homeobox 1)
- Mymx (myomixer, myoblast fusion factor)
- Neurl1a (neuralized E3 ubiquitin protein ligase 1A)
- Ntn1 (netrin 1)
- Olig2 (oligodendrocyte transcription factor 2)
- Pcca (propionyl-Coenzyme A carboxylase, alpha polypeptide)
- Pck1 (phosphoenolpyruvate carboxykinase 1, cytosolic)
- Peg3 (paternally expressed 3)
- Pex13 (peroxisomal biogenesis factor 13)
- Pex2 (peroxisomal biogenesis factor 2)
- Pgap1 (post-GPI attachment to proteins 1)
- Pip5k1c (phosphatidylinositol-4-phosphate 5-kinase, type 1 gamma)
- Pkdcc (protein kinase domain containing, cytoplasmic)
- Pnpla1 (patatin-like phospholipase domain containing 1)
- Pou4f1 (POU domain, class 4, transcription factor 1)
- Prrx1 (paired related homeobox 1)
- Prtg (protogenin)
- Prx (periaxin)
- Psip1 (PC4 and SFRS1 interacting protein 1)
- Rfx6 (regulatory factor X, 6)
- Rln1 (relaxin 1)
- Robo1 (roundabout guidance receptor 1)
- Runx1t1 (RUNX1 translocation partner 1)
- Safb (scaffold attachment factor B)
- Scn2a (sodium channel, voltage-gated, type II, alpha)
- Scyl2 (SCY1-like 2 (S. cerevisiae))
- Sepsecs (Sep (O-phosphoserine) tRNA:Sec (selenocysteine) tRNA synthase)
- Sh2d3c (SH2 domain containing 3C)
- Sh3pxd2a (SH3 and PX domains 2A)
- Slc18a2 (solute carrier family 18 (vesicular monoamine), member 2)
- Slc23a1 (solute carrier family 23 (nucleobase transporters), member 1)
- Slc27a4 (solute carrier family 27 (fatty acid transporter), member 4)
- Slc4a2 (solute carrier family 4 (anion exchanger), member 2)
- Slc6a9 (solute carrier family 6 (neurotransmitter transporter, glycine), member 9)
- Snrpn (small nuclear ribonucleoprotein N)
- Socs7 (suppressor of cytokine signaling 7)
- Spag17 (sperm associated antigen 17)
- Srsf5 (serine and arginine-rich splicing factor 5)
- St14 (suppression of tumorigenicity 14 (colon carcinoma))
- Syne1 (spectrin repeat containing, nuclear envelope 1)
- Tbr1 (T-box brain transcription factor 1)
- Tcf15 (transcription factor 15)
- Tcf7l2 (transcription factor 7 like 2, T cell specific, HMG box)
- Tgfb3 (transforming growth factor, beta 3)
- Tgm1 (transglutaminase 1, K polypeptide)
- Tlx3 (T cell leukemia, homeobox 3)
- Tor1a (torsin family 1, member A (torsin A))
- Trp63 (transformation related protein 63)
- Tshz1 (teashirt zinc finger family member 1)
- Unc13a (unc-13 homolog A)
- Unc79 (unc-79 homolog)
- Usf2 (upstream transcription factor 2)
- Zfp750 (zinc finger protein 750)
- Zmpste24 (zinc metallopeptidase, STE24)
